# GOBP_REGULATION_OF_MUSCLE_CONTRACTION

Organism: Homo sapiens
Source: MSigDB 2026.2.Hs, GO biological process

regulation of muscle contraction

Members (176):
ABAT, ACE2, ACTN3, ADCY10, ADGRD1, ADORA1, ADRA1A, ADRA1B, ADRA2A, ADRA2B, ADRA2C, ADRB2, ADRB3, AKAP9, ANK2, ASPH, ATP1A2, ATP1B1, ATP2A1, ATP2A2, ATP2B1, BIN1, BMP10, C12orf57, CACNA1C,
CACNA1S, CACNA2D1, CACNA2D2, CACNA2D3, CACNA2D4, CACNB1, CACNB2, CACNB3, CACNB4, CACNG1, CALCA, CALHM5, CALM1, CALM2, CALM3, CAMK2D, CASQ1, CASQ2, CAV1, CAV3, CHGA, CHRM2, CHRM3, CHRNA3, CLIC2,
CNN1, CTNNA3, CTTN, DAPK3, DLG1, DMD, DMPK, DOCK4, DOCK5, DSC2, DSG2, DSP, EDN1, EDN2, EDN3, EHD3, ENO1, F2R, FGF13, FKBP1A, FKBP1B, FKBP1C, GATA4, GHRL, GHSR,
GJA5, GNAS, GPER1, GRK2, GSTM2, GSTO1, HCN4, HRC, HSP90AA1, INS, ITGA2, JPH1, JPH2, JPH3, JPH4, JUP, KBTBD13, KCNA1, KCNB2, KCNJ2, KCNQ1, KIT, MAP2K1, MIR1-1, MIR133A1,
MIR143, MIR145, MIR153-1, MIR200C, MIR21, MIR30E, MIR448, MYBPC3, MYBPH, MYH7, MYH7B, MYL2, MYL3, MYL5, MYL9, MYLK, MYLK2, MYOCD, NKX2-5, NMU, NMUR2, NOS1, NPPA, OXGR1, OXT,
OXTR, P2RX4, PDE4B, PDE4D, PIK3CG, PKP2, PLN, PPP1R12B, PRKACA, PRKD1, PRKG1, PROK2, RANGRF, RGS2, RNF207, RYR2, SCN10A, SCN4A, SCN5A, SETD3, SLC8A1, SLC8A3, SLC9A1, SMAD7, SOD1,
SPHK1, SPX, SRF, SRI, STC1, STRIT1, STUB1, SUMO1, TACR1, TACR2, TACR3, TNNC1, TNNC2, TNNI1, TNNI3, TNNI3K, TNNT1, TNNT2, TNNT3, TPM1, TRDN, TRPM4, TRPV4, UCN, ZC3H12A,
ZDHHC21

Exact source: GO:0006937
